Structure: ossicle
Species: Mus musculus
Database: Alliance of Genome Resources curated wild-type expression
Identifier: EMAPA:17824
Parent terms: is a head bone; part of middle ear
Child terms with annotated genes: incus (6); malleus (7); stapes (10)
Aspect: anatomical structure

Genes expressed here (12):
- Dusp7 (dual specificity phosphatase 7): (TS22, RNA in situ) PMID:18058922
- Eya1 (EYA transcriptional coactivator and phosphatase 1): (TS23, RNA in situ) PMID:14973294
- Acan (aggrecan): (TS23, RNA in situ) PMID:29139542
- Hoxa2 (homeobox A2): (TS21, immunohistochemistry) PMID:30268353; (TS22, immunohistochemistry) PMID:30268353
- Gdf6 (growth differentiation factor 6): (TS23, RNA in situ) PMID:14973294
- Fgfr2 (fibroblast growth factor receptor 2): (TS22, RNA in situ) PMID:8393815; (TS22, RNA in situ) PMID:1667382
- Gsc (goosecoid homeobox): (TS23, RNA in situ) PMID:14973294
- Col2a1 (collagen, type II, alpha 1): (TS22, immunohistochemistry) PMID:18053235
- Pcna (proliferating cell nuclear antigen): (TS21, immunohistochemistry) PMID:18053235; (TS22, immunohistochemistry) PMID:18053235
- Nkx3-2 (NK3 homeobox 2): (TS23, RNA in situ) PMID:14973294
- Dpyd (dihydropyrimidine dehydrogenase): (TS23, RNA in situ) PMID:21267068
- Gdf5 (growth differentiation factor 5): (TS23, RNA in situ) PMID:14973294

Further genes annotated to more specific terms (7):
Ptch1, Cdon, Bmp2, Gas1, Cpxm1, Nog, Boc
